Organism: Schizosaccharomyces pombe
Source: Gene Ontology annotations
Aspect: biological process
Evidence codes: IBA biological aspect of ancestor; IDA direct assay; IEA electronic annotation; IGI genetic interaction; IMP mutant phenotype

Genes annotated directly (5):
- mag1 (DNA-3-methyladenine glycosylase Mag1): involved in, IGI with nth1 PMID:15722486; IBA; IEA
- mag2 (DNA-3-methyladenine glycosylase Mag2): involved in, IGI with nth1 PMID:18270439
- myh1 (DNA adenine glycosylase Myh1): involved in, IMP PMID:23677513; IEA
- nth1 (DNA endonuclease III): involved in, IMP PMID:12675805; IDA PMID:17641464; IEA; IBA
- thp1 (uracil DNA N-glycosylase Thp1): involved in, IEA; IBA

Further genes annotated to more specific terms (1):
ung1

GO term: base-excision repair, AP site formation
The formation of an AP site, a deoxyribose sugar with a missing base, by DNA glycosylase which recognizes an altered base in DNA and catalyzes its hydrolytic removal. This sugar phosphate is the substrate recognized by the AP endonuclease, which cuts the DNA phosphodiester backbone at the 5' side of the altered site to leave a gap which is subsequently repaired.
Identifier: GO:0006285
Parent terms: is a DNA metabolic process; part of base-excision repair
Child terms with annotated genes: depurination (1); base-excision repair, AP site formation via deaminated base removal (1)
